Organism: Mus musculus
Source: miEAA, miRWalk GO mature

microRNAs (8):
- mmu-miR-124-3p
- mmu-miR-15a-5p
- mmu-miR-297a-5p
- mmu-miR-324-3p
- mmu-miR-34b-5p
- mmu-miR-425-5p
- mmu-miR-541-5p
- mmu-miR-9-5p

microRNA set: GO0005375 copper ion transmembrane transporter activity
